Organism: Danio rerio
Source: FishEnrichr library Phenotype GeneRIF
Set type: genes linked to the term through PubMed papers that mention both

Genes (23):
- tjp3 (tight junction protein 3)
- dmd (dystrophin)
- pthlha (parathyroid hormone-like hormone a)
- arl6ip1 (ARL6 interacting reticulophagy regulator 1)
- frem2b (FRAS1 related extracellular matrix 2b)
- foxa3 (forkhead box A3)
- hapln1a (hyaluronan and proteoglycan link protein 1a)
- sulf1 (sulfatase 1)
- frem3 (Fras1 related extracellular matrix 3)
- egfl7 (EGF like domain multiple 7)
- tjp1a (tight junction protein 1a)
- twist3 (twist3)
- frem2a (FRAS1 related extracellular matrix 2a)
- tjp2b (tight junction protein 2b (zona occludens 2))
- cdkl1 (cyclin dependent kinase like 1 (CDC2 related kinase))
- notch1a (notch receptor 1a)
- pth1r (parathyroid hormone 1 receptor)
- fras1 (Fraser extracellular matrix complex subunit 1)
- col2a1a (collagen, type II, alpha 1a)
- dtnba (dystrobrevin, beta a)
- frem1a (Fras1 related extracellular matrix 1a)
- frem1b (Fras1 related extracellular matrix 1b)
- foxa2 (forkhead box A2)

Set: hypochord
